Organism: Homo sapiens
Source: KEA3, PhosphoSitePlus 2021 library
Content: substrates from PhosphoSitePlus

Substrates (9):
- GRB2 (growth factor receptor bound protein 2)
- RHOA (ras homolog family member A)
- RAD51 (RAD51 recombinase)
- RAD52 (RAD52 DNA repair protein)
- ABL1 (ABL proto-oncogene 1, non-receptor tyrosine kinase)
- CRKL (CRK like proto-oncogene, adaptor protein)
- LASP1 (LIM and SH3 protein 1)
- CHCHD2 (coiled-coil-helix-coiled-coil-helix domain containing 2)
- BCR (BCR activator of RhoGEF and GTPase)

Kinase: BCR/ABL (ABL proto-oncogene 1, non-receptor tyrosine kinase)
